agammaglobulinemia 8A
Rattus norvegicus, Rat Genome Database disease ontology annotations

An agammaglobulinemia that has material basis in heterozygous dominant-negative mutation in the TCF3 gene on chromosome 19p13.

Identifier: DOID:0081140
Synonyms: agammaglobulinemia 8A, autosomal dominant; agammaglobulinemia 8, autosomal dominant; agammaglobulinemia, autosomal dominant, due to TCF3 defect; AGM8A
Parent terms: is a autosomal dominant disease; is a Agammaglobulinemia 8
Evidence codes: ISO sequence orthology

Genes annotated directly (1):
- Tcf3 (transcription factor 3): ISO from OMIM; ISO from ClinVar PMID:24216514
